Organism: Bos taurus
Source: Gene Ontology annotations
Aspect: molecular function
Evidence codes: IBA biological aspect of ancestor; IEA electronic annotation; ISS sequence or structural similarity; TAS traceable author statement

Genes annotated directly (14):
- CLIC4: enables, IBA
- CFTR (CF transmembrane conductance regulator): enables, IEA; ISS
- GABRB2 (gamma-aminobutyric acid type A receptor subunit beta2): enables, IEA; ISS
- CLIC5: enables, TAS PMID:10793131
- CLCN7: enables, IBA
- CLIC1: enables, IBA
- GABRG2 (gamma-aminobutyric acid type A receptor subunit gamma2): enables, ISS
- BEST3 (bestrophin 3): enables, IEA; IBA
- BEST4 (bestrophin 4): enables, IEA; IBA
- SLC17A6 (solute carrier family 17 member 6): enables, ISS
- BEST2 (bestrophin 2): enables, IEA; IBA
- CLCC1: enables, IBA; IEA
- SLC17A7 (solute carrier family 17 member 7): enables, ISS; IEA
- SLC26A11 (solute carrier family 26 member 11): enables, ISS

Genes annotated directly: enables, IEA (15):
CLCA2, CLCN5, CLIC2, TTYH1, TTYH3, TTYH2, ANO1, SLC26A7, GABRB3, CLCNK, CLCN6, BEST1, SLC26A8, CLCN4, CLCN3

Further genes annotated to more specific terms (23):
- ANO2 (anoctamin 2)
- ANO5 (anoctamin 5)
- ANO8 (anoctamin 8)
- CLCA1
- CLCA3
- CLCA4
- CLCN1
- CLCN2
- GABRA1 (gamma-aminobutyric acid type A receptor subunit alpha1)
- GABRA3 (gamma-aminobutyric acid type A receptor subunit alpha3)
- GABRA5 (gamma-aminobutyric acid type A receptor subunit alpha5)
- GABRB1 (gamma-aminobutyric acid type A receptor subunit beta1)
- GABRP (gamma-aminobutyric acid type A receptor subunit pi)
- GABRQ (gamma-aminobutyric acid type A receptor subunit theta)
- GABRR2 (gamma-aminobutyric acid type A receptor subunit rho2)
- GABRR3 (gamma-aminobutyric acid type A receptor rho3 subunit)
- GLRA1 (glycine receptor alpha 1)
- GLRA3 (glycine receptor alpha 3)
- GLRA4 (glycine receptor alpha 4)
- GLRB (glycine receptor beta)
- LOC784768
- PACC1
- TMC4

GO term: chloride channel activity
Enables the energy-independent facilitated diffusion of a chloride ion through a transmembrane aqueous pore or channel.
Identifier: GO:0005254
Parent terms: is a monoatomic anion channel activity; is a chloride transmembrane transporter activity
Child terms with annotated genes: intracellularly calcium-gated chloride channel activity (12); voltage-gated chloride channel activity (8); intracellularly ATP-gated chloride channel activity (1); extracellularly glutamate-gated chloride channel activity (1); extracellularly glycine-gated chloride channel activity (4); GABA-gated chloride ion channel activity (10); glycine-gated chloride ion channel activity (1); pH-gated chloride channel activity (1); volume-sensitive chloride channel activity (3)
